aldrin CTD 00005348
Homo sapiens, Enrichr library DSigDB

Set type: genes related to a drug: targets, kinase assay hits, perturbation signatures and literature links
Resource: http://tanlab.ucdenver.edu/DSigDB/DSigDBv1.0/

Genes (22):
- ALK (ALK receptor tyrosine kinase)
- CYP19A1 (cytochrome P450 family 19 subfamily A member 1)
- RARB (retinoic acid receptor beta)
- KIT (KIT proto-oncogene, receptor tyrosine kinase)
- CXCL8 (C-X-C motif chemokine ligand 8)
- ESR2 (estrogen receptor 2)
- CYP3A4 (cytochrome P450 family 3 subfamily A member 4)
- TET2 (tet methylcytosine dioxygenase 2)
- CYP2B6 (cytochrome P450 family 2 subfamily B member 6)
- PDGFRB (platelet derived growth factor receptor beta)
- AR (androgen receptor)
- CYP26A1 (cytochrome P450 family 26 subfamily A member 1)
- ACVR1C (activin A receptor type 1C)
- ESR1 (estrogen receptor 1)
- NR1H4 (nuclear receptor subfamily 1 group H member 4)
- ERBB3 (erb-b2 receptor tyrosine kinase 3)
- NFE2L2 (NFE2 like bZIP transcription factor 2)
- RARG (retinoic acid receptor gamma)
- PGR (progesterone receptor)
- NR1I2 (nuclear receptor subfamily 1 group I member 2)
- ACVRL1 (activin A receptor like type 1)
- PDGFRA (platelet derived growth factor receptor alpha)
